# Seminoma

Organism: Homo sapiens
Source: Harmonizome dataset DISEASES Text-mining Gene-Disease Association Evidence Scores 2025
Set type: disease
Association: gene-disease associations from automated text-mining of biomedical literature
Measurement: association by text-mining

A germinoma that has_material_basis_in cells that make sperm and eggs. (Human Disease Ontology, DOID_4440)

Genes (555):
AFP ALPP KIT SALL4 POU5F1 NANOG TNFRSF8 KLHL11 TFAP2C SOX17 DMRT1 SOX2 TSPY1 KITLG GDF3 PIWIL2 DPPA3 PIWIL1 PRDM14 TP53 LIN28A GPC3 PNMA2 ENO2 DNAAF1
NANOS3 DAZL PIWIL4 PIWIL3 SPRY4 SRY KRAS LUZP4 PDPN DNMT3B DPPA4 UTF1 ALPG CCND2 GPER1 AKT1 MAGEA4 MYC AMH KLF4 RASSF1 TCF4 ATF7IP DND1 AR
ESR2 CTNNB1 NODAL CALB2 PIK3CA CEACAM5 PRAME NRAS TDRD1 DNMT3L ESR1 CD274 CD34 CLEC10A PRDM1 WT1 SOHLH1 VIRMA BAK1 MDM2 PIK3CB ZFP42 PIK3CD PIK3CG PXDNL
STRA8 PXDN SYP ACTB DAZ1 GFRA1 PTEN KRT7 SDHD NUTM1 CDK10 MAEL GAPDH INTS13 FOXL2 HIC1 NTRK1 DNMT3A SDHB SSX2 DNMT1 ZBTB16 CD8A DPYSL5 SCGB3A1
MTOR IGF2 METTL3 CDH1 EGFR CD99 INSL3 PDE11A PTPRC ERBB2 CD99L2 L1TD1 CCND1 SPANXA1 H3-5 NANOS2 PDGFRA NEK2 TCL1B AURKB H3C13 H3-4 RNF20 LDHC SOX9
H3-3B H3C12 PRSS21 SPANXA2 SPIN3 SAGE1 MAGEC2 BRCA1 EIF3C BRAF TEX14 KIF3B AMPH BCL2 MYCN CT45A1 FSIP2 LEFTY2 LEFTY1 DDX4 TGFB1 FGFR3 CLDN6 CDKN2A TCL1A
YTHDF3 CD4 NR5A1 KLK3 SDHA PAX8 CTAG1B GOLM1 CDX2 MGMT SDHC PSG11 LHCGR PCNA PSG6 KDM1A PATZ1 DICER1 NCAM1 FUT4 GDNF PROM1 FGF4 CD44 HOXA9
SSX2B SRC BIN1 PSG3 KRT5 TEX101 CLEC1B MAGEA1 CSF3 PSG4 RNF40 MAPK3 METTL14 EZH2 TERT NANOS1 SLC43A1 CALCA DAZ4 EGF GATA3 CD68 KRT20 SDHAF2 STAT3
CHGA IGF1R GATA4 ALKBH5 MAGEA2B PSG8 PSG7 CD5 GOLT1B MAGEC1 NLRP7 ALK TDRD12 HENMT1 CYP19A1 LATS2 YTHDF1 AGO3 MLH1 SYCP1 HIF1A BMP4 CASP3 PSG9 CGB5
MAGEA3 XPA PSG2 ALB ERCC1 MAGEA2 ALPI FGF2 PSG1 PMF1 WTAP MAGEB1 HMGA2 CTLA4 HRAS RET CHEK2 CDK4 LGI1 SOX10 SYCP3 ALPL PARP1 PECAM1 EPCAM
CGB7 IGF2BP1 ANO1 PMF1-BGLAP YTHDC1 ZSCAN10 SOX5 DAZ2 FOXA2 YTHDF2 PAX5 PDGFRB IGF1 ZIC3 HNRNPC KRT19 PIR RAD9B FTO MME KDM3A BCAT1 GAGE12F DPP10 DPPA5
TDRD9 NF1 ATM BRCA2 CREB1 KRT8 FOS AMHR2 CDH2 ZC3H13 CXCR4 ERVW-1 SNAI1 HUS1B MMP2 KRT18 CNTNAP2 DPP6 CDKN1A MSH2 TXNDC2 HMMR CCNL2 CTAG2 MMP9
BLMH POU5F1B PTTG1 CXCL12 GNRH1 GATA6 MED22 HPGDS DRD1 CD79A ABHD12B FAM124B HSD17B3 TET1 GSTP1 XRCC2 ANXA5 GRB7 BAX PSMD10 ADGRA3 MOV10L1 BPY2 RAD51 PLD6
GAGE1 RBMY1F IDH1 ABCG2 PMAIP1 ABL1 IL6 PGR CDK1 OR1L4 GAD2 TEAD4 SPATA12 GAGE12G MSH6 BOLL PSG5 AURKC UCHL1 PRSS50 PRL CSH1 KIFC3 CDC27 BPY2B
BPY2C H2AC20 H2AC18 CSH2 ITGA6 PROK1 JUN FSHR BMI1 AKAP4 PAGE1 EIF3H VIM NKX3-1 YBX2 TSPYL2 HOXB1 EWSR1 TPD52 COMMD3-BMI1 IFNG CCNA1 PIK3C3 TNF SPAG1
TFAP2A AKT3 CDK2 RTL9 YTHDC2 ZEB1 APOLD1 SMARCB1 H2BC21 IGLON5 HDAC1 CTXN2 C8orf88 PTTG1IP EIF3B RARB EHMT2 NR2C2 HSD17B1 CYP17A1 RASGEF1A ACE EOMES CA9 CDH17
NANOGP8 PAX6 FGF13 KDR RBM15 DNTT POTEF STARD7 IL2 PODXL RCC1 BCL6B GADD45A AURKA FASLG CDY1B DNER FN1 ZNF91 CDK6 SNAI2 TP63 FH BCL2L1 SDC1
E2F1 HDAC9 SOX1 CCNA2 MED21 MAGEB5 WEE1 PDCD1 PDCL2 SLCO6A1 SPO11 TRIM71 CDKN2B RAD51C TEKT1 CT45A2 HSP90AB1 CDKN1B H2AX MAGED4 LIN28B FGF9 FGFR1 MYOD1 PTHLH
TEX11 HMGB4 SOX3 MEN1 IGF2BP2 CCNB1 DHH USP44 ATP1A4 RHOA ZNF354A MCFD2 MAGED4B GPC4 CSE1L JARID2 CENPA WNT4 ZIC4 PAGE4 CT45A8 DEFB123 TCHP CTCF HSP90AA1
MYOG NOTCH1 DCAF4L1 GJA1 METTL4 PRAMEF1 MAGEB2 SOX15 CD24 IGFBP3 NES MKI67 ZFPM2 ACVR1B AK3 TET2 MYCL TCF7L1 SNRPN RBMX PRMT5 SSX4 PRKACA BIRC5 GRM1
ERVFRD-1 FOXD3 B3GAT1 CCT6A NR0B1 EIF3F TMPRSS12 PRKACG DAZ3 ALDH1A1 KIFC1 CD19 TSPYL1 NME1 NAPSA SMARCA4 GSTM3 IGF2BP3 PRKACB CCDC169-SOHLH2 PUM1 ETNK1 SHBG CXCL13 CDY2A
GCM1 SPA17 TOP2A WDR73 HSD3B1 MUC1 CHEK1 SOHLH2 PRM2 PYROXD1 EPHX2 HNF4A CYP1A1 SLC2A1 TEX19 TWIST1 JMJD1C GADD45B CT45A3 METTL16 PRSS41 NKX2-1 JUP DDX3Y INS
LIF NDUFS1 RARA SHH PEG3
